ketone body biosynthetic process
Gallus gallus, Gene Ontology annotations

The chemical reactions and pathways resulting in the formation of ketone bodies, any one of the three substances: acetoacetate, D-3-hydroxybutyrate (beta-hydroxybutyrate) or acetone. Biosynthesis involves the formation of hydroxymethylglutaryl-CoA, which is cleaved to acetate and acetyl-CoA.

Identifier: GO:0046951
Synonyms: ketogenesis; ketone body anabolism; ketone body biosynthesis; ketone body formation; ketone body synthesis
Parent terms: is a small molecule biosynthetic process; is a fatty acid derivative biosynthetic process
Aspect: biological process
Evidence codes: IBA biological aspect of ancestor; IDA direct assay; IEA electronic annotation

Genes annotated directly (2):
- HMGCL (3-hydroxymethyl-3-methylglutaryl-CoA lyase): involved in, IDA PMID:22865860; IBA
- HMGCS2 (3-hydroxy-3-methylglutaryl-CoA synthase 2): involved in, IEA
